# epidermal growth factor receptor binding

Organism: Homo sapiens
Source: miEAA, miRPathDB GO Molecular function mature

microRNAs (7):
- hsa-miR-7158-3p
- hsa-miR-4519
- hsa-miR-6846-3p
- hsa-miR-571
- hsa-miR-323a-3p
- hsa-miR-374b-3p
- hsa-miR-203b-3p
